Organism: Homo sapiens
Source: Harmonizome dataset TargetScan Predicted Conserved microRNA Targets
Set type: microRNA
Association: target gene-microRNA associations predicted using conserved miRNA seed sequences
Measurement: association by computational motif search

Genes (575):
LARP4, RTN4RL1, LTN1, VPS13C, FAF2, RBFOX2, CDR2L, KCMF1, DCLK3, SLC35D1, SLC31A2, PPP2R5B, RNF148, SELENOT, LENG8, PURA, NDUFC1, KCNK17, RIMKLB, ZNF791, CCDC88A, TRAK2, MTMR2, ZNF420, MTPN,
TBL1XR1, PCNP, ZBTB7A, QTMAN, LEPR, SPRED2, SMAD2, REEP3, ELAVL4, GCNT4, CPEB4, RHBDL2, SHC3, CCND2, CDKL2, ZNF85, CFAP20DC, CCDC159, CASKIN2, ASCL1, FAM171B, DGKG, TOB2, MTMR6, TSPAN1,
ZNF91, SEMA3A, RAB38, ARF6, ZNF708, ZNF268, NUAK1, ZMYND8, TLDC2, P2RY4, TMEM9, DNAJB9, PLCL1, BORCS7, CHCHD3, EGR3, DDI1, GDI1, TNRC6B, LPGAT1, EP300, ACSL3, ZNF611, ATP6V1C1, ZNF254,
ZNF701, TENM2, RCAN2, FAM131B, KRIT1, ZNF335, EYA3, ZNF845, LINC03042, ZNF468, TDRD1, TUT4, UPF3B, FAM149A, ZNF578, ZNF136, ENPP1, ELAVL3, EIF4A1, VIRMA, HS6ST3, ASRGL1, GDNF, NOTCH2, KCTD18,
ZNF781, TOR1AIP1, CYFIP2, MPZL1, ANOS1, KCNAB3, SORCS1, SSPN, ZNF655, CALML4, SLC24A4, ZFP14, CAST, UBAP1, SMAD7, ZNF844, ZNF816, ZNF208, BCL11A, FAM222A, TMEM52, CCDC178, ZNF763, EIF4B, ITGA4,
ZFP2, ZNF626, KLHL28, MAFK, SH3BGRL2, ZNF440, C11orf68, TIMP3, GASK1A, ZBTB17, CEACAM1, TBL1X, DUSP7, DLAT, ACP3, PGF, RIOK3, ISX, RANBP10, FBXL16, CSGALNACT2, PCGF3, ZNF514, TTL, ZNF431,
SLC30A10, SLITRK2, SCN2B, BRINP2, BTRC, PARP11, ARL15, KIAA1328, SBNO1, JUND, ARL4C, PHKA1, CLOCK, NPAS2, AUTS2, ZNF367, ZNF114, AARD, ELFN2, CHD5, ANKRD28, CNBP, SLC25A53, ENOSF1, PPP3R1,
EMC8, MSL1, DNMT3A, RNLS, GRIN3A, SHOX2, ATP5PB, GSE1, WDCP, TMEM167B, ZNF700, TMEM245, OXER1, GIT2, ZNF493, ZNRF1, ZNF28, CHST11, CPM, ZNF594, COPS2, TMPRSS13, VAPB, ENTPD7, CEP85L,
ENC1, ZNF761, RAB7A, CYBB, MAPT, ZNF398, TMEM248, FAM78A, LYSMD1, NAMPT, SIPA1L3, SLITRK4, LPAR5, PDZRN4, CMC2, TMEM151B, LIF, ICE2, PHF21A, KIF3B, MTCP1, ALKBH1, PTPN14, MAP3K12, MTCH2,
DGKB, RBM12, HOXC9, KLHL29, PDPN, CACNA1E, STK40, ARHGAP32, SLC16A2, KDM2B, SGMS1, FBXO28, RSU1, FAM234B, BOC, USP31, SLC30A4, PPFIA1, NLK, NLN, CIPC, ATP8B1, POU3F1, DCAF1, ANPEP,
AFG2A, MOBP, ZNF816-ZNF321P, KPNA6, ANKRD40, CACNG2, SRXN1, TMX1, PTBP1, SP3, ATP6V1C2, KLHL18, RNF44, ORC4, MR1, TCL1A, MBNL1, TNS1, NEURL1B, NIPAL2, MRAS, SIKE1, CADM4, FBXL17, GLS2,
CEACAM16, PHLPP1, SMAD4, DLX3, VPS37C, ATP6V0A2, PFKM, RASGRP3, PRR12, CFAP97, ITGB8, YPEL2, TNK2, TACC1, NAV2, ERCC6L2, RFLNB, ZDHHC3, ARHGEF12, MDM4, SNX27, NFIX, SLC12A6, SDC4, HAND1,
GJA5, CCNP, UBE2R2, MID1, FAM20B, FBXO21, TFB1M, ABCD2, SRPRA, NOVA1, UBE2D2, NEUROD2, PGR, CBL, JADE2, MAPK14, CALU, CNOT2, STAT3, IFFO2, LSM8, HNRNPA3, HERC3, TEAD1, TRPC5OS,
CRKL, FAM120A, GNAI2, MYO1C, RABL3, FZD10, SAMD8, KCNJ5-AS1, CHMP7, MICOS10, SLC35F1, RAB11FIP3, SLC13A3, ARHGAP29, ADIPOR2, PAX7, TRIM6, AP5S1, RHOQ, RAB11B, RDX, FOXO3, SNRK, MIER3, TFDP2,
ZNF117, PTPRT, SYT7, SLC4A11, BTG2, SHISA9, RALBP1, ERBB4, RIMS2, ZC3H10, PRRX1, RIT1, BRD3, CELF4, ATP2A3, EIF4G3, SUDS3, MSC, ZNF304, LACC1, ZNF558, PMEPA1, SBSPON, MEX3A, SYAP1,
CA12, FRMPD4, UNC5C, DDI2, RAB6A, ARHGEF26, UQCC1, WDR33, FAM3D, KDM5A, AOPEP, ANKRD34C, ADIPOQ, YPEL1, HEXIM1, CPSF7, CEP44, PAX8, DEFB132, SIRAL2, KLC2, KIAA0232, ZNF813, INHBE, NXPE3,
VGLL4, GAB1, DLG3, ALOX15B, OTP, ZNF652, EDA, COL11A2, TRABD2B, ZSWIM5, WSCD1, DCAF12, EIF2S2, SATB1, FBXO11, FOXI1, VANGL1, ZNF648, IGF2BP2, CLASP2, UBN1, ICA1L, PAM, MYT1, LOX,
DOCK3, CASKIN1, GIPC2, FOXE1, GCNT2, PAPPA, THRA, C11orf87, UBE2F, FSCN1, CUL3, CHURC1, CACNA1I, CCDC191, GPR3, IL1R1, ATG13, RIOX2, PDK3, ZNRF3, AAK1, DDHD1, SEC62, CASP10, RTN3,
ZNF609, MAP3K3, CADM2, PHC2, MAT2A, ADAMTS19, TMEM178B, ABHD2, OSBP, GLIS3, CELF3, ADAP2, VEGFA, PSD3, ADARB2, TLE3, CRTAP, GPT2, EDEM1, IGDCC3, DCX, LIN28A, CASK, HAPSTR1, ARL8A,
KLF3, TFAP2B, TMEM242, CPEB2, RAB3B, ATP2B4, ZFYVE26, NFIA, SNX18, ABLIM1, C5orf63, OTUD7B, SPARC, CLSPN, NXF1, STUM, ZBTB40, SLAIN2, S1PR3, CLYBL, SRGAP1, SDC3, CNP, SOBP, IPO9,
INO80D, KPNA1, NDST1, CAMK2G, ONECUT2, PRICKLE2, RRP15, FOXN3, YAF2, DIXDC1, IGF2BP1, PRTG, FAM110C, PDE4D, ACVR2B, ILDR2, PAPOLG, RNF24, SZT2, ZFX, ATP2B2, GATAD2B, LONRF2, MS4A2, TET3,
DHCR24, CERS6, PURB, TAOK1, LNPK, BEND3, BNC2, XIAP, SAP30L, PRDM16, GPR83, NAA50, PLXNA4, ABCC9, NSUN4, RUNX1T1, TMEM87B, PLCXD3, CA5B, HYCC1, NUDT4, FUT9, NEXMIF, TANC2, NSD1,
ADAT2, MMP16, PCDH19, APBA1, AGPS, PLXNA2, ETV6, TAP2, MYLK4, SCAI, ARFGEF3, DBT, KCNQ3, FAM120C, MEGF9, MOSMO, INKA2, ESS2, WASF2, ATF7, RNMT, KLF13, CUX1, LYPD6, LRP6

Gene set: hsa-miR-4768-5p
Link: http://www.targetscan.org/cgi-bin/targetscan/vert_70/targetscan.cgi?mirg=hsa-miR-4768-5p
